Gene class: Potential drug targets
Species: Homo sapiens
Database: Human Protein Atlas

Genes (1757):
VARS1, CELA2A, NAXE, ARF1, OCLN, LTC4S, ACADSB, TMIE, SLC6A14, PPCS, MIPEP, SQOR, KCNH1, ACO2, SLC1A4, GYS1, CHD7, CNNM2, LMBRD1, HCN1, ABCA4, ATP5F1A, HEPACAM, CANT1, TMEM94,
NFS1, USP45, PNPLA2, LPIN2, TIE1, KCNK4, CASQ1, TMX2, ST6GALNAC1, PPA2, LINGO1, NSF, OCA2, CD74, MAPKAPK3, DDX6, GJA8, PTS, LRP2, CDKAL1, PAPPA2, SLC41A1, CSTB, LIMK1, FANCM,
TTN, TAT, MPST, IPO8, PRKDC, ABCG8, NUP214, NPSR1, PKD1L1, CLCC1, CPA6, CATSPER2, GJA1, SPTLC2, FAR1, RALA, MAN2C1, PREPL, CLN3, CHSY1, ALOX15, TMEM63A, AK1, DMXL2, CAPN1,
KCNJ6, NEK1, HTRA1, NUP88, FRMD7, ACADVL, AP4B1, ATM, AGA, IARS1, USP27X, COQ8B, POLG, IFT56, LTK, GALNT12, BAAT, KLHL3, FAM20C, AP1B1, TRMT1, UPB1, AP1G1, GLUD1, ANK1,
SLC39A13, VAPB, OPN1LW, G6PD, SLURP1, PCYT2, STRADA, DNMT3B, TMEM38B, ABCC6, ST3GAL3, RNASEH2A, PANX1, ABCD4, DUSP6, SLC19A3, TRAF3IP2, SLC39A14, TALDO1, RBP4, FBP1, PSAP, CTSK, HABP2, MKRN3,
PSEN1, RIT1, CAMK2A, CYP4F22, DLST, ADGRG1, PRODH, OTC, AFG2B, PFKM, MLYCD, SLC33A1, CAPN5, DLD, PPIL1, MECR, TRIM32, NAA10, CAD, COX4I1, ANO3, PCK2, NUP155, SLC16A12, TP53,
BAP1, P4HB, KISS1R, CPE, EIF3F, CNGA1, PRKD1, RHAG, SLC25A26, DYSF, MOV10L1, SETD1B, IMMP2L, GNB2, EPHX1, TMEM147, PHEX, PUS1, SUPT16H, MTHFD1, ENTPD1, ZAP70, LYSET, SLC7A9, MASP2,
GLS, PRKG1, SLC25A46, DNASE1, HGSNAT, ALDH6A1, PNPO, WASHC4, KCNE3, SPINT2, NAGS, GLUL, ADGRG2, CRYM, FH, MUSK, BCO1, MVD, PMPCB, SLC35C1, RETREG1, KCNE5, WRN, FANCL, TKT,
ABHD12, CD81, ZDHHC9, PYCR2, GNB1, PDE6H, ERLIN2, TRMT5, ADAMTS13, SLC35A3, PLCG2, P3H1, DOLK, SLC9A9, HIBCH, PTK2, HGF, CHRNE, DIO1, KDSR, ATP8B1, SYP, MCCC2, GRM1, CYP4V2,
TOP3A, NDST1, PDHA1, UBE4A, ABCD3, FLNA, MYMK, TMPRSS6, ITGA7, GPR101, MCTP2, PKD1, EIF2AK3, ADSL, ZDHHC15, HSPD1, USP18, ADH5, BRIP1, SLC40A1, NEK10, TMC8, UROC1, SLC30A2, COX20,
MASP1, DTNA, KCNQ3, SPAST, CPT1C, HAS2, POLD1, PLA2G7, PCK1, FLVCR1, TRAF7, OAT, SLC9A1, STK10, FUT8, SLCO1B3, CHD6, CAMKMT, TAOK1, SLC39A7, SLC17A8, FYCO1, CHRNG, IFT81, DCLRE1B,
ACVRL1, MCCC1, LDHD, CDK10, TEX14, RXYLT1, DGKE, AP4E1, LAMP2, STK11, NAA20, KDM3B, ADGRE2, TPP2, PTRH2, PAK2, HCK, TSEN34, SUGCT, LPAR6, GNPTAB, APTX, FLNB, PLOD1, MIA3,
MFN2, SLC25A1, CYP7B1, MCM2, KCNJ13, GLRB, AGBL5, MBTPS2, PTCH1, D2HGDH, HSD3B7, LYZ, PJVK, ARSK, MCEE, MDM2, PEX19, SOD2, MAPKAPK5, MSMO1, SUCLG1, ASH1L, AOPEP, VCP, POMT1,
ATP13A4, FGR, TMEM127, IFIH1, SCARB2, LARS2, UGDH, OGDHL, PPOX, MLC1, DGAT1, PGM1, UQCRC1, AMHR2, TET3, CSNK2A1, NGLY1, GPR143, KCNT2, RHCE, CDK12, PPIP5K2, HERC2, VPS35, SLC52A3,
DAO, POLR3A, DEGS1, TMPRSS15, NSD1, CTNND1, KDM5B, TMEM237, CHD1, TTBK2, SLC34A1, GCK, TRMT10A, PRDM6, TRIP12, HACE1, EIF2AK4, B4GALNT1, MTM1, CDK9, SLC34A2, HAMP, GALT, PNPLA8, ALOX12,
GOLGA5, PIP5K1C, STUB1, IARS2, POLRMT, CYP2R1, PLCB1, ASPA, DYRK1A, FASLG, DSE, YRDC, ADAM17, LRP1, FKBP14, TLR3, CNP, ANKH, EP300, PIKFYVE, KDM4B, ATP8A2, CDK5, PUS3, KCNQ2,
GPX7, YARS1, ROR2, OTUD6B, PRKACB, AFG3L2, TMEM87B, LIPA, SLC26A2, PIGL, NKAIN2, DHPS, COX8A, COX16, HCN4, SLC6A6, OPTN, HPGD, SCYL1, GATM, CHAT, PGAP2, TMPRSS5, AUH, PNPLA3,
GPR88, ATP1A3, COX6A2, PCCB, OPLAH, ST14, AK2, ALG12, C6, ATP6V1E1, PNLDC1, SYNJ1, RNF43, STIM1, CHD5, PCCA, ARSA, MMP9, GNPAT, MT-ND4, ATG16L1, PSMB4, CTRC, TET2, KCNK18,
SLC20A2, EIF5A, DLAT, MPEG1, TMEM230, CP, AMPD3, RAC3, RGR, HMGCS2, GCDH, TET1, AGPAT2, PLCB3, ATXN3, SIAE, TOM1, TRIM33, TOPORS, PAICS, UQCRC2, TRPM4, MFSD2A, SLC30A9, PARN,
PCSK1, RNF216, HCCS, FLNC, CTSD, MICU1, SGSH, PADI3, L2HGDH, SLC6A20, GRIA2, GCLC, SLC45A2, PEX12, PMPCA, MMP20, HKDC1, NSD2, NMNAT1, NSUN2, NEDD4L, CYC1, PYGL, REEP1, FLRT3,
CHST3, AEBP1, ACP2, NUP160, NLGN3, FHIT, IDUA, ITM2B, RNF146, DBT, TRPC6, MCM4, PISD, NTHL1, MTPAP, MANBA, USP53, DMPK, SLC39A8, CDC42, SLC11A2, TPI1, CBL, ATG7, GOT2,
B2M, CNTN2, CTSF, BCAP31, NAGPA, TRIO, NUP107, GALNT3, LRP4, SDHB, GRHPR, SGPL1, ACP4, ITPR1, MMP3, ELOVL5, CSGALNACT1, ATP5MC3, CREBBP, HS3ST6, LCAT, NRAS, DCT, PGAM2, ATP1A2,
TMCO1, SETD2, HGD, PRPH2, MAPK12, CLPP, DNAJC6, PRMT7, AHCY, PACS2, UBE2A, CAPN15, GYG1, TGM2, TRPV6, MECOM, ALDH18A1, WNK4, BTD, MOGS, GALM, NUP188, GJA3, LOX, GALC,
GHSR, GFER, FGGY, LSS, PGK1, TRAF3, SLC25A42, SLC2A4, DNMT3A, IFT122, TP53RK, UHRF1, ASNS, ADGRV1, ANK2, GALNT11, DDOST, EARS2, AMACR, RNF139, COX10, KL, TMEM126A, WHR1, RHO,
HTRA2, DHCR7, ADPRS, PANK2, PDGFRL, SLC22A5, UGT1A1, ABCB11, NRXN1, B4GALT7, CRB1, CYP24A1, GPI, PLOD2, SLC67A1, WEE2, PDSS1, PPIB, PAPSS2, KCNJ5, HRAS, CATSPER1, AP2S1, NEK9, PAK3,
UNG, SEC61B, RNF13, LRRK1, SLC25A12, PPM1D, RDH5, CDC14A, RNF168, CHP1, NARS1, SEC63, PMM2, SDHC, PTDSS1, MTMR2, CASP10, MPO, CPN1, GRIA3, MAP3K9, FCSK, SMPD4, SLC3A1, TRIM8,
IL10RB, NHLRC1, PTPN23, RNF170, CD36, CRAT, GSDME, ACVR2B, MFSD8, ASL, PEX10, WNK1, DPH1, TGM3, VARS2, TMEM63C, RANBP2, SLC16A13, LONP1, SLC25A19, GJB1, MMP21, VPS4A, CNGB1, BCKDHA,
CORIN, PYCR1, PC, KAT2B, C2, UFSP2, ATP11A, FMO3, DNM1L, NARS2, ACKR3, SHMT2, STAMBP, CHD8, PDSS2, MYSM1, SKIC2, ALG9, SPTBN1, USP8, PHYH, QRSL1, STXBP1, SLC7A14, DECR1,
AQP2, MPC1, ADAR, TREM2, DCXR, SLC51A, POLQ, AGXT, KAT6B, STRA6, DPAGT1, PEX7, MBOAT7, G6PC1, FES, TRIM71, HERC1, ATP13A2, SLC25A24, SPR, CLN6, CFB, DYRK1B, ITPA, SLC26A3,
CSNK1D, OAS1, GGT1, CHEK2, PEX2, RAC1, CYP1B1, ATL1, DARS2, NALCN, SLC18A3, VPS13A, ACADS, SPNS2, SLC2A9, SLC25A32, TREX1, FARSB, HP, IDS, DDX41, TRPV4, MT-ND4L, GBE1, ACTN2,
USP9X, DGUOK, CDKN3, ATP11C, TMEM175, SLC17A5, NLGN4X, BMPR1B, CFI, FTO, SLC25A22, ECEL1, HR, USP9Y, GPHN, EPRS1, MCM3AP, AGTPBP1, SUMF1, QDPR, MGAT2, SLC34A3, FARS2, BPGM, GPR161,
DPP6, MCOLN1, RDH11, NHERF1, DPYS, MMP19, MERTK, TARS2, RBP3, CIB1, ABHD5, SNX3, PNPT1, CARS2, GLE1, TAP1, IRAK4, FGF23, CAPN10, STX1A, TMEM106B, ERCC3, DCPS, UBE2T, SLC9A7,
ATR, SLC26A1, PIEZO1, PLA2G5, HHAT, ADAM10, SNCA, PDHA2, FUCA1, PRPS1, CX3CR1, BLM, PRNP, PLAU, SLC35D1, EPHA3, SLC13A3, HOGA1, TGFBR1, MID1, ACOX2, SRP54, KCNV2, GNA11, MAPK10,
BCKDK, NDUFV1, GUCA1B, SELENBP1, SRP72, TSPAN7, CHD2, DDX3X, PGM3, CHKB, CLRN2, SYT1, UBR7, MIA2, ARG1, LIAS, ADK, LIG4, PSPH, DLG4, PLCD1, SPHK2, CNGA3, EMC10, BSCL2,
ALG13, ADARB1, NUP85, TECR, PTEN, NUP98, PDYN, ACP5, SORT1, EI24, MYLK, AKR1C4, DHX37, TM4SF20, SLC27A4, WDR35, GALNT2, FECH, CYBB, ANK3, KCNQ4, ABCG5, KAT8, ALDH4A1, COQ5,
ALDOA, ALG11, ARV1, RAB7A, XYLT1, CBS, MELK, B3GALT6, SIK1, DUX4, AARS1, AICDA, OBSCN, CLDN16, ALDH5A1, KMT2D, KARS1, PEX16, HAL, KIDINS220, EBP, NANS, KDM1A, HSD17B3, ABCA12,
TRDN, SELENOI, PEPD, AAAS, CUBN, CYP27A1, STK36, GRK1, ATP7A, PPT1, DNA2, SLC29A3, CTSC, TNFAIP3, NDUFS1, CDK13, ELOVL1, PNPLA4, SLC49A4, YME1L1, DMGDH, FAH, NUP37, PARS2, SPTLC1,
GPD1L, NDUFV2, ALOXE3, RS1, LNPK, EPB41, DDX59, JPH2, POLR1A, UROD, EYA1, BRCC3, SPEG, ULK4, ALG1, RPIA, ERCC2, PLCH1, EXOC8, H6PD, NSD3, PYGM, TRPM1, BCKDHB, SLC6A9,
ALPK3, CETP, UBQLN4, GPD1, MMP13, GJA5, EXOC2, INPP5E, NUP62, KHK, FKBP10, UHRF2, KLK4, LRAT, PRTN3, ENPP1, TRMT10C, AKT2, TRPC3, DARS1, ALDOB, FZD2, ALDH7A1, ALPK1, SNRNP200,
IFT27, ADGRG6, DNM2, PRSS12, PLK4, NDUFS3, SMARCAD1, PARK7, XPNPEP3, CYP2U1, TNPO2, PEX1, C8A, KMT2A, SIK3, MIF, PCBD1, TMLHE, NDUFAF7, SLC39A5, FDFT1, UBE2QL1, WARS2, TGM1, NXN,
CLIC2, NSDHL, LGR4, PPM1F, COX4I2, OPA1, ARSB, CRYAA, SLC1A3, MCFD2, LMBRD2, ACER3, CHST14, SORL1, MAN2B1, RNF125, UGP2, SLC25A38, RECQL4, OGG1, TRMU, UBA1, AMT, SARS1, FLAD1,
G6PC3, PRKACA, ARSL, MAS1, MPI, CTDP1, PTK2B, PRKX, KDM5A, BSND, AGBL1, PRSS56, TBCK, PEX26, STK4, MOCS1, STING1, GJB2, SHPK, IYD, ITGA6, CFD, FZD4, SLC12A8, MACROD1,
MARK1, SPPL2A, RHOA, OPN1MW, RIGI, RAB27A, PRKG2, CHRNB1, FTSJ1, GLB1, NAXD, ANO6, ATRX, OTUD5, FBH1, PTPRF, ACVR1, SLC26A8, RARS2, TREH, IL1RAPL1, ABCA2, PAK1, TMEM218, SCYL2,
GPT2, TENT5A, ATP6AP1, CYP4F2, MACF1, PDE6G, SLC2A2, MCM5, TGM5, MCM8, DAGLA, ITK, HEPHL1, GRM7, CARS1, POLH, P4HTM, ALDH1A3, ANO10, PRF1, CLDN4, MMACHC, TPR, XPR1, PRIM1,
EXT2, SLC25A20, PKD2, RPS6KA3, MRAS, NOTCH1, SLC46A1, AKT3, EIF2AK1, CRYAB, MT-CO1, RBCK1, OSTM1, ELAC2, SLC5A6, ABCA3, XPNPEP2, TRIM37, RNF6, GPR68, LIG1, METTL23, CDC42BPB, ABCB7, DNM1,
RAG1, COLGALT1, SLC44A4, GBA1, TMC6, SLC12A6, MT-ND2, ATP5F1D, KYNU, CERS1, PPP1CB, OGT, STT3A, PTPN22, ZMPSTE24, UNC80, HK1, PIEZO2, NUDT2, PROKR2, MAP3K7, PADI6, CDKL5, POPDC1, CAV1,
HLA-A, BPNT2, FTCD, APOL1, RFWD3, SARDH, DHDDS, MPV17, KMT2B, P3H2, CYP21A2, ZFYVE27, MT-CO2, SLC4A1, SUOX, GOPC, CAMK2B, CLRN1, DHCR24, CTH, TMEM70, BAZ1B, NUAK2, GNMT, TRAIP,
TMEM132E, TPSAB1, CHD4, TWNK, TKFC, AFG2A, PERP, UBE3A, SMPD1, PDP1, RIPK1, HSD17B4, SLC30A10, RHBDF2, GUSB, UROS, CLDN3, PTPN14, UBE3B, CLDN1, DRAM2, MCM9, CASQ2, BIRC3, SLC38A8,
KMT5B, HMBS, MBTPS1, MVK, SLC39A4, GLA, WFS1, CLCN5, MALT1, VRK1, CAPN3, TGM6, COX5A, SAT1, PRKN, CDK19, SLC2A10, CLTC, GMPPB, LPIN1, AURKC, GK, TERT, RTEL1, LCT,
PHYKPL, CRB2, B3GAT3, CRPPA, STRC, ACY1, MARVELD2, CYP27B1, GALE, SLC25A21, BCAT2, ATG5, PI4KA, ITCH, PTPN11, EPM2A, EIF2S3, SULT2B1, CYB561, FZD6, CASP14, BRCA1, SLC44A1, MT-ND3, B4GALT1,
OTULIN, PLD1, CLIC5, LIPT2, SLC25A15, GARS1, MYO3A, MAGT1, MYLK2, PSEN2, TARS1, PRSS1, CLCN7, HADHB, SLC4A4, MTAP, SLC6A19, ABCA7, HYAL1, TUSC3, NUP133, USP7, TMEM263, LRTOMT, ADAMTS2,
PEX3, RHD, AGRN, PKDCC, DSTYK, LIG3, SETD5, HADHA, GNS, KCNT1, RNASET2, HCN2, SLC19A2, MAP3K20, TAPBP, CEL, DSP, SLC25A11, BLVRA, POFUT1, TMEM126B, TYRP1, MYOF, GCNT2, MMP2,
MAGI2, EMC1, GRIP1, ACADM, PTPRO, ACOX1, AP4M1, ROR1, TRIM24, IL10RA, AGO2, INPPL1, HYOU1, GAD1, TMC1, MT-CO3, TSPAN12, DYNC2I1, CHRND, NEK2, RIPK4, DDX3Y, COCH, MTHFS, DDX11,
APRT, PRSS37, CIROP, NT5E, KMT2C, RNASEH1, NAGA, AK7, ACSF3, NDUFS8, PHKG2, EIF4A3, ERBB3, BMP1, PPP2CA, GALK1, PLCE1, CD151, KDM6A, RARS1, AASS, ATP7B, COQ7, CIT, OCRL,
MARCHF6, SLC16A1, FDXR, MKS1, MT-ND6, PIK3C2A, MARS2, IVD, PEX13, MAK, PHF8, CCDC22, PTPRC, SLC4A11, COASY, POMT2, PINK1, YARS2, CPOX, IRAK3, SLC1A1, KDM6B, DTYMK, UBIAD1, TMEM65,
POLR1B, PRKACG, PLA2G6, CAMK2G, CDK8, COQ8A, COX15, DDHD1, JPH3, S1PR2, MAN1B1, CYB5R3, SLC51B, NUP93, CELSR1, ADSS1, NIPAL4, MMP14, SYVN1, BCS1L, USP16, SLC10A7, TRIT1, FAN1, PTPRN2,
XK, BEST1, PRDX3, SLC6A17, LIPE, PHGDH, GMPS, GSTZ1, CCDC47, LARS1, HMOX1, SLC45A1, RNF220, ACSL4, LRRC8A, OXCT1, EIF2AK2, SLC2A1, CNNM4, AP2M1, SEPSECS, TMPRSS3, GCH1, MTRR, CXCR2,
DHX38, CHD3, LTBP1, CTSA, LACC1, MUTYH, SLC26A4, THG1L, UCP3, NT5C2, DUOX2, SLC13A5, TDRD9, CASK, MOCOS, CTNS, POMK, GLDC, DICER1, TYROBP, SEC61A1, IGHMBP2, TRIM27, TGDS, NUS1,
NPHS2, AURKB, TACR3, HNMT, FLVCR2, GUCY2D, ADIPOQ, POGLUT1, TLK2, PLCB4, GJB4, TAF1, MAP2K3, SLC26A5, PLP1, HSPA5, SC5D, KAT5, CILK1, NT5C3A, GYS2, AGPS, AGL, LOXL3, CTSB,
NPC2, CLP1, B3GALNT2, SUCLA2, AMPD2, EXOC7, RNF113A, COQ2, RDH12, KCNQ5, ANXA11, SLC35A1, EYA4, UQCRFS1, AMPD1, DPP10, PMVK, PEX6, ARIH1, PEX14, EXTL3, ST3GAL5, UPK3A, RXFP2, PRDM16,
RFT1, UCHL1, NADSYN1, UMPS, MEX3C, ALKBH8, PITRM1, SLC25A13, ASPH, ACVR1B, MSRB3, KAT6A, CYBA, PNPLA1, PON1, POLR3B, SLC6A5, IRF2BPL, TMEM165, PDK3, RC3H1, EPX, FIG4, CHST11, NDUFS2,
PMP22, NEK8, ABHD16A, MID2, RAB11B, EOGT, LRRK2, MT-ATP6, BLK, TDO2, CYLD, FITM2, STX3, GNAS, ATP6AP2, MAST1, AAGAB, PNKP, ALG2, PIGA, FARSA, HAAO, MINPP1, PLN, IFT74,
MTFMT, RNF2, SLC9A6, SLC28A1, MARK3, SLC6A18, MDH1, EDEM3, NPC1, MARS1, SIAH1, ALPL, HUWE1, C1QBP, VEGFC, SLC25A10, ATP13A3, KDM5C, TMEM67, VANGL1, PSAT1, CHUK, HECW2, SLC24A5, LMAN1,
LIPC, SLC16A2, HPCA, SLC1A2, MAT1A, PRUNE1, PNPLA6, SFXN4, MT-ND5, LHFPL6, SELENOT, TRIM36, ATP6V0A4, POMGNT2, VMA12, AQP5, ACBD5, ATP6V1B1, P4HA2, PLOD3, TAP2, DHX30, SCP2, EHHADH, PCYT1A,
PLCZ1, HEXA, HLCS, SLC24A1, NAGLU, FBP2, GJB3, NUP205, DHX16, HARS1, LRSAM1, PORCN, ADA2, SETD1A, ATL3, TMTC3, PRRT2, EPHB2, WLS, INPP5K, ACACA, LHFPL5, GALNT17, EHMT1, TNIK,
MASTL, SLC35A2, ORAI1, SON, HIP1, ERLIN1, AGK, RBM8A, ALAS2, CNGB3, RLIM, STT3B, GLYCTK, ACSL6, CHST6, USP6, PLA2G4A, CTPS1, HARS2, GFPT1, CASP8, ASS1, QARS1, TBK1, SLC19A1,
GRM6, STEAP3, POR, ALG3, KCNJ16, SCD5, GPX4, GALNS, CDH1, SLC25A3, NIPA1, UNC93B1, RNF213, CIB2, PIGK, ALG6, SEC31A, CAV3, TSEN2, ALDH3A2, SORD, SOD1, PDHB, ABCD1, ECE1,
SRD5A3, SLC5A7, LFNG, MIB1, CLCN1, CLDN19, NDUFS7, PPM1K, CLCN4, SARS2, EXT1, HACD1, PROM1, OSGEP, TRNT1, PADI4, AARS2, PPP3CA, SLCO2A1, ABCB6, CLCNKB, DAG1, RUSC2, NADK2, HEXB,
SGMS2, CERS3, SLC17A9, ETHE1, HMGCL, TRPM6, AP4S1, BUB1B, SLC24A4, EPHB4, ATP6V0A1, ALG8, ABCB4, TECTA, SPG7, ASPNAT, SLCO1B1, OPN1SW, PLK1, TPP1, PLD3, XYLT2, PRORP, ENO3, CRELD1,
ARSG, WARS1, PTCH2, CALR, APCS, TRIM2, GBA2, CIITA, NLGN1, ASAH1, DNASE2, GNE, NOX1, UBR1, NPHS1, MT-ATP8, AP1S1, LYN, GNPNAT1, FXN, TNNI3K, TBC1D4, SLC36A2, MTHFR, ANO5,
TXNRD2, PRKCH, AKT1, IMPA1, DPM1, CD2AP, LBR
